Organism: Homo sapiens
Source: ChEA3 tissue library, prostate
Content: genes co-expressed with the factor in samples of this tissue

Co-expressed genes (300):
FOXQ1, HBEGF, CD59, INPP1, SLC20A2, SMCO2, KLF5, MET, ITGA2, NIPAL4, CLDN1, EDN1, DUSP7, GALNT5, PKP2, MPZL2, HAS2, SLC14A1, CD55, KLK10, ITGA6, SACK1B, SH3RF2, BMAL2, TACSTD2,
GADD45A, LAYN, IL13RA2, MACC1, SERPINB1, MYO1B, IFNE, PLCXD2, ELK3, TRAF3IP2, DSC3, SNAI2, SGPP2, DHRS9, ETS2, MAST4, TP63, ARL4C, CEACAM1, RAD51AP2, NRG1, TMPRSS11A, CAMK1G, LYLDT1, AKIRIN2,
TNFRSF21, SMAD3, FRMD6, PPP4R4, IFI16, TMEM43, IRAK2, ITGB8, PRDM1, LIPM, SOWAHC, FLRT3, KLF10, FAM110C, OTUD4, IFNWP2, LIMA1, FERMT1, VSNL1, KCNQ5, CD44, NR1D1, SERTAD2, SERPINB2, ARSJ,
ITGB6, RUNX2, NAV2, C3orf52, IFNA22P, AC013444.1, ARHGEF28, DENND2C, EVX2, RPL7P25, TRIM29, EFNB1, ETS1, CEACAMP11, LUZP1, PPTC7, PLXNA2, PLK2, GCLM, RPL17P11, EGFR, KRTAP3-1, AC114812.10, ELF4, ARPC2,
TGFA, HRH1, GCNT4, TMPRSS11D, IL23A, S100A2, DAPP1, GPR87, WARS1P1, LAMC2, TNFAIP3, FHL2, ANXA2, BMP2, RNASE7, IFNA1, PSTPIP2, ARHGAP21, RP11-136F16.2, ANXA1, FBXW10B, PGAP4, NFKB1, DUOXA1, LPXN,
GJB4, C6orf141, MAPK6P3, ZNF185, BACH2, RAI14, ZSWIM6, NTN4, GPX2, NFE2L2, STOM, GCSAM, CAB39, B3GNT3, VGLL1, SIRPA, TIAM1, KRT17P1, NIPAL1, KRT15, AC016831.3, ADGRF4, IER5, IFFO2, STK17A,
RP11-15J10.1, RP6-99M1.1, TMEM40, DST, RP3-389A20.5, RIPK4, INHBA, NMI, SDR42E1, TPM4, MTSS1, MMP10, RNF19B, OSBPL3, AC016831.5, MOB3B, ANXA8, C11orf91, RP11-640B6.1, PTPRK, RGCC, PLAUR, BMS1P13, MMP3, SLK,
CREB5, MALL, SPRY2, CLCF1, TNS4, LYST, HMGN1P17, RAP2B, TRAF1, KIAA1549L, IFNGR1, OR2A3P, RP11-62J1.3, GJB3, NDUFB4P11, PSG4, DRAM1, IER3, UGT1A5, LPAR5, SERPINB8, RPS2P44, P2RY2, GNA15, PIM1,
CD40, PDLIM4, MXD1, HOXD11, KLF7, GLIPR1, FGD6, PLIN2, MYZAP, RP11-462B18.3, TRIP6, CLCA4, TMC7, ANKRD22, NOP56P3, PTPN12, KRT23, ABI1, HSPD1P21, ANXA8L1, DUOX1, RP11-385D13.1, FAS, GABRP, GAREM1,
TBC1D2, PPP4R1L, IRF2, GSDMC, KRT17P2, CXCL17, PHLDA1, BCL10, LRRC8A, ACVR1, CARD6, RP11-247I13.6, CCNB1IP1P2, CDKN2B, CPA6, SLC9C1, ARL14, IFNA20P, CDCP1, RP11-314N13.10, WFDC2, PPP1R13L, PITPNB, RPL36AP33, KRT9,
OXSR1, SMAGP, PLS3, DUSP5, SPRED2, JAK1, ST6GALNAC2, HAS3, SERPINB12, ELF1, AC005626.3, GRHL1, MREG, PLCD3, IWS1, DRC11, NCCRP1, CAST, TANK, GPAT3, LRRC8C, CYP4F11, ATP2B4, AC005105.2, GAPDHP49,
DSP, ECM1, VPS4B, IL2RG, UGT1A4, HIVEP2, RPSAP64, PITPNC1, COL4A6, LGALS3, AFAP1L1, ANO6, KDSR, DNAJB3P, MUC4, STING1, HOXD13, IL20, SH3TC2, SLC25A28, CASP1, TM4SF1, LPCAT2, ADGRF1, TCEA1P1

Transcription factor: SOX7 (SRY-box transcription factor 7)
